# Liposarcoma

Organism: Homo sapiens
Source: Enrichr library Rare Diseases AutoRIF ARCHS4 Predictions
Set type: genes associated with a disease
Resource: https://amp.pharm.mssm.edu/geneshot/

Genes (200):
MYBBP1A, SLC4A2, RCC2, NEMP1, NUP188, CHD4, SBF1, PHRF1, USP19, TRRAP, WDR1, CRTAP, ANAPC2, POLR2A, NCOR2, GANAB, UBP1, LAMP1, SDF4, INCENP, HDLBP, CENPB, ARHGEF11, CHERP, HNRNPUL1,
TRAF7, TLN1, PLEKHM2, EIF3B, GATAD2A, CNOT3, PRKDC, DDB1, TKT, CCDC71, CMTR1, HIRA, TCF3, LMNB1, FUBP3, HNRNPL, RAVER1, NUP153, REXO1, SUPT6H, NCAPD2, PRRC2A, DHX38, SLC7A1, SEPTIN9,
TFDP1, ETF1, EIF4H, MYO9B, UBTF, CCAR2, EIF4G1, AP1B1, HTT, FOXM1, RANGAP1, TRIM28, ZDHHC5, NPLOC4, AP3D1, CALR, RAD23B, DOT1L, GCN1, PKM, YKT6, UBE2Z, KLF16, LONP1, SZRD1,
INPPL1, XAB2, VCP, PABPC4, MLEC, SPINDOC, PRKCSH, PHF19, NUCB1, BAX, TRAPPC10, MAPKAP1, RAB35, INTS1, USP5, HNRNPU, UPF1, PES1, MOGS, SRRT, H2AX, STIP1, ACIN1, SCAF1, NAGLU,
NOP9, EEF2, CHPF2, SSRP1, NCAPG2, APH1A, CLUH, U2AF2, ISY1-RAB43, PRPF8, KDM5C, ZC3H7B, BLTP2, TAOK2, FLII, PPP6R1, AKT1S1, CLPTM1, SURF4, MCM2, SMG5, ABL1, ANKRD52, CAD, ALYREF,
THOP1, PSMD3, ATXN2L, NDST1, KPNB1, MAZ, FUS, SEC61A1, STRN4, GTF3C1, PRPF19, FBXL19, POLD1, ATAD3A, LMNB2, PCNX3, NELFB, RPTOR, BAG6, IPO7, DCAF15, VARS1, AKT1, SART1, CARM1,
WDR5, IRAK1, SELENON, MYH9, POM121, KHSRP, KIFC1, HUWE1, PTBP1, MGAT1, DHX37, SLC39A7, DDX42, HCFC1, TTYH3, ZNF598, LARP1, ILF3, PPIF, ARHGEF2, PIEZO1, MAPKAPK2, RAB5C, GALNT2, FLNA,
MCM4, HDGF, NACC1, CPSF7, CNOT1, CLCN7, MAFG, SNRNP200, ERF, SENP3, DDX54, ABCC1, NUP205, LRRC59, DAZAP1, SMARCD1, SMPD4, YBX1, TAF15, TPM4, CYFIP1, SND1, SLC1A5, HMGXB3, UBR4
